Disease: Methylmalonic acidemia
Species: Homo sapiens
Database: DisGeNET, all sources
UMLS: C0268583
Class: Disease or Syndrome

Score 0.3 or more (10):
MMUT, ACSF3, CRABP2, GPD2, SEPTIN2, SOD2, SUCLG2, CYCS, SEPTIN11, CAVIN1

Score 0.1 to 0.3 (13):
MMACHC, MCEE, SUCLA2, MMAB, MMAA, MMADHC, HCFC1, PRDX1, ABCD4, CCN6, LMBRD1, THAP11, CENPT

Score below 0.1, mostly text-mined (21):
GNAO1, ALDH6A1, MTHFR, MTR, MVK, PAH, PIK3CA, SLC22A5, SPR, CDKL5, TBX1, TSC2, SUCLG1, MMD, PART1, FGF21, CD320, KCTD10, NAGS, MCCD1, MIR9-1
